Organism: Homo sapiens
Source: DGIdb

Targets (4):
- PTPN7 (protein tyrosine phosphatase non-receptor type 7): DTC
- DUSP3 (dual specificity phosphatase 3): DTC
- PTPN12 (protein tyrosine phosphatase non-receptor type 12): DTC
- PTPN22 (protein tyrosine phosphatase non-receptor type 22): DTC

Compound: GNF-PF-231
